Organism: Homo sapiens
Source: Probes & Drugs

Targets (5):
- GAA (alpha glucosidase): biochemical pActivity 5.1
- MAPT (microtubule associated protein tau): biochemical pActivity 6.25
- NPC1 (NPC intracellular cholesterol transporter 1): biochemical pActivity 6.35
- RAB9A (RAB9A, member RAS oncogene family): biochemical pActivity 6.5
- SMN1 (survival of motor neuron 1, telomeric): biochemical pActivity 5.05

Compound: PD229100
